# OXAFLOZANE

Organism: Homo sapiens
Source: Probes & Drugs

Targets (4):
- HTR2B (5-hydroxytryptamine receptor 2B): cellular pActivity 6.0
- CHRM2 (cholinergic receptor muscarinic 2): biochemical pActivity 4.63
- HTR1A (5-hydroxytryptamine receptor 1A): biochemical pActivity 6.29
- DRD3 (dopamine receptor D3): biochemical pActivity 5.78
